microRNA set: GO0035861 site of double strand break
Species: Mus musculus
Database: miEAA, miRWalk GO mature

microRNAs (2):
- mmu-miR-425-5p
- mmu-miR-149-5p
